Organism: Xenopus laevis
Source: Gene Ontology annotations
Aspect: molecular function
Evidence codes: IEA electronic annotation

Genes annotated directly: enables, IEA (6):
pmpcb.L, pmpcb.S, sec11a.L, sec11a.S, sec11c.L, sec11c.S

GO term: signal peptidase activity
An endopeptidase that cleaves a hydrophobic, N-terminal signal or leader sequences from mitochondrial, secreted and periplasmic proteins.
Identifier: GO:0009003
Parent terms: is a endopeptidase activity
